GO term: tRNA-specific adenosine-37 deaminase activity
Species: Homo sapiens
Database: Gene Ontology annotations
Description: Catalysis of the reaction: adenosine-37 + H2O = inosine-37 + NH4+, in a tRNA-Ala molecule.
Identifier: GO:0043829
Synonyms: tRNA(Ala)-A37 deaminase activity; tRNA-specific adenosine deaminase 1
Parent terms: is a tRNA-specific adenosine deaminase activity
Aspect: molecular function
Evidence codes: IEA electronic annotation

Genes annotated directly (1):
- ADAT1 (adenosine deaminase tRNA specific 1): enables, IEA
